# female meiosis chromosome segregation

Organism: Homo sapiens
Source: Gene Ontology annotations
Aspect: biological process
Evidence codes: IBA biological aspect of ancestor; ISS sequence or structural similarity

The cell cycle process in which genetic material, in the form of chromosomes, is organized and then physically separated and apportioned to two or more sets during the meiotic cell cycle in a female.

Genes annotated directly (1):
- MEIKIN (meiotic kinetochore factor): involved in, ISS; IBA

Further genes annotated to more specific terms (1):
- NCAPH (non-SMC condensin I complex subunit H)

Identifier: GO:0016321
Parent terms: is a meiotic chromosome segregation; part of female meiotic nuclear division
Child terms with annotated genes: female meiosis chromosome separation (1)
